Organism: Homo sapiens
Source: Enrichr library Rummagene transcription factors
Set type: gene sets mined from supplementary tables of open-access papers
Resource: https://rummagene.com/

Genes (37):
ADGRB2, ANAPC11, ARL5A, ARMC12, ARMCX5, CDKN1C, DCAF8, DYNC1H1, FKBP3, FRMD4B, FZD8, GABRG1, GPR34, GPRIN2, IL33, KCND2, MACROD1, MINDY1, MKS1, MLPH, NECAB1, NOD2, NT5DC2, NUCB2, OLIG2,
PRR11, PRRC1, PSME1, SHANK2, SLC25A45, SNRNP70, SPTY2D1, STMN4, SYTL2, TAF12, TAS2R13, TMEM117

Gene set: PMC10290283-biol-2022-0622-sm3.pdf-94-ZNF296 ZNF296
Study: PMC10290283
